# nuclear-transcribed mRNA catabolic process, 3'-5' exonucleolytic nonsense-mediated decay

Organism: Danio rerio
Source: Gene Ontology annotations
Aspect: biological process
Evidence codes: ISS sequence or structural similarity

The chemical reactions and pathways resulting in the breakdown of the nuclear-transcribed mRNA transcript body of an mRNA in which an amino-acid codon has changed to a nonsense codon; occurs when the 3' end is not protected by a 3'-poly(A) tail; degradation proceeds in the 3' to 5' direction.

Genes annotated directly (1):
- skic8 (SKI8 subunit of superkiller complex): involved in, ISS

Identifier: GO:0070478
Synonyms: 3'-5' NMD; 3'-5' nonsense-mediated decay; 3'-5' nonsense-mediated mRNA decay; nuclear-transcribed mRNA breakdown, 3'-5' exonucleolytic nonsense-mediated decay; nuclear-transcribed mRNA catabolism, 3'-5' exonucleolytic nonsense-mediated decay; nuclear-transcribed mRNA degradation, 3'-5' exonucleolytic nonsense-mediated decay
Parent terms: is a nuclear-transcribed mRNA catabolic process, nonsense-mediated decay
